Organism: Homo sapiens
Source: Harmonizome dataset GeneRIF Biological Term Annotations
Set type: biological term
Association: gene-biological term associations from literature-supported statements describing functions of genes
Measurement: association by literature curation

Genes (286):
ABCB1, ACE, ACE2, ACTA1, ACTA2, ADAMTS13, ADAMTS2, ADIPOQ, AFP, AGER, AGT, AHSG, AKT1, ANG, ANGPT1, ANGPT2, ANXA1, APEX1, APLN, APLNR, APOB, APOC3, APOE, APP, AQP1,
AQP3, ARG2, ATM, ATP5F1B, BAX, BHLHA15, C1QBP, C3, CALCA, CALCRL, CALR, CAPN10, CAPN2, CASP3, CAV1, CCL2, CCN1, CCN2, CCR6, CD36, CD40LG, CD44, CD48, CD7, CD82,
CDC42, CDH2, CDH5, CEACAM1, CHRNA7, CLDN5, CLN5, COL18A1, CP, CRP, CX3CL1, CX3CR1, CXCL1, CXCL10, CXCL11, CXCL12, CXCL8, CXCL9, CXCR2, CXCR3, CXCR4, CYBA, CYBB, CYP2C19, DDIT3,
DLL4, DPP4, ECE1, EDN1, EDNRA, EGFR, EGR1, ELAVL1, EML2, ENG, EPO, ESM1, ETS1, F12, F2R, F3, F5, FABP5, FCGRT, FGA, FGF2, FGG, FLI1, FLT1, FLT4,
FN3K, FOLH1, FOXC1, FYN, GATA2, GCK, GGT1, GHRL, GNAO1, GPATCH1, GRK1, GSTP1, HAMP, HGF, HIF1A, HMGB1, HMOX1, HP, HSP90B1, HSPA1A, HSPA5, HSPA6, HSPD1, ICAM1, IFNG,
IGF1R, IGFBP1, IGFBP3, IL15, IL17A, IL17F, IL17RC, IL18, IL1B, IL31RA, IL33, IL4, IL6, INS, INSR, ITGA1, ITGA2, ITGA3, ITGA6, ITGAL, ITGAM, ITGB1, ITGB2, JUP, KCNMA1,
KDR, KISS1, KLF4, KNG1, LEP, LGALS3, LST1, LTA, LTB, LYN, MADCAM1, MAP2K5, MAPK1, MAPK14, MAPK3, MAPK7, MAPK8, MAPK9, MAPKAPK2, MBL2, MIR138-1, MIR138-2, MIR145, MIR7-1, MIR7-2,
MIR7-3, MMP10, MMP2, MMP3, MMP9, MSN, MTA1, MTOR, NAMPT, NDP, NDRG1, NFKB1, NGF, NKX2-3, NME1, NOS1, NOS2, NOS3, NOTCH1, NOX4, NPHS1, NPPB, NPY, NRG1, NTN1,
OCLN, OXT, P2RY6, PAX2, PDGFA, PDGFB, PDPN, PECAM1, PGF, PIK3CB, PIK3CG, PLAT, PON1, PPARG, PPP1R14A, PRKCA, PRKG1, PROC, PSMD9, PTEN, PTGER4, PTGES, PTGS2, PTK2, PTK2B,
PTN, PTP4A3, RAC1, RAF1, RAPGEF3, RCN1, RELA, RGS5, RHOA, ROBO4, RPL19, RUNX2, SELE, SELL, SELP, SERPINE1, SERPINF1, SHH, SKP2, SLC29A1, SLC29A2, SLC7A1, SLIT2, SRC, STAB2,
STAT1, STAT3, STC1, TCF7L2, TEK, TGFB1, THBD, THBS1, THBS2, TIMP1, TIMP2, TIMP3, TLR2, TLR4, TLR5, TNF, TNFRSF11B, TNFSF10, TNFSF12, TNFSF13, TNFSF13B, TNFSF15, TNNI3, TOP2A, TP53,
TRPM7, VCAM1, VEGFA, VEGFC, VIM, VWF, WNT3A, XDH, YES1, ZFP36, ZYX

Gene set: microvascular
